Organism: Homo sapiens
Source: Harmonizome dataset ENCODE Transcription Factor Binding Site Profiles (part 4 of 4)
Set type: transcription factor binding site profile
Association: gene-transcription factor binding site profile associations by binding of transcription factor near transcription start site of gene in cell line
Measurement: transcription factor DNA-binding by ChIP-seq

Genes, continued:
SLC25A12, SLC25A13, SLC25A14, SLC25A15, SLC25A16, SLC25A17, SLC25A19, SLC25A20, SLC25A21, SLC25A22, SLC25A23, SLC25A24, SLC25A25, SLC25A27, SLC25A28, SLC25A29, SLC25A3, SLC25A30, SLC25A32, SLC25A33, SLC25A36, SLC25A38, SLC25A39, SLC25A4, SLC25A40,
SLC25A44, SLC25A46, SLC25A51, SLC25A6, SLC26A10P, SLC26A11, SLC26A6, SLC27A1, SLC27A3, SLC27A4, SLC29A1, SLC29A2, SLC29A3, SLC2A1, SLC2A11, SLC2A3, SLC2A4, SLC2A4RG, SLC2A8, SLC30A1, SLC30A5, SLC30A6, SLC30A7, SLC30A9, SLC31A1,
SLC31A2, SLC33A1, SLC33A2, SLC35A1, SLC35A2, SLC35A3, SLC35A4, SLC35A5, SLC35B1, SLC35B2, SLC35C1, SLC35D1, SLC35D4, SLC35E1, SLC35E4, SLC35F1, SLC35F2, SLC35F4, SLC35F5, SLC35F6, SLC35G2, SLC35G6, SLC35H1, SLC36A1, SLC37A2,
SLC37A3, SLC37A4, SLC38A1, SLC38A10, SLC38A12, SLC38A2, SLC38A6, SLC38A7, SLC38A9, SLC39A11, SLC39A13, SLC39A14, SLC39A3, SLC39A6, SLC39A8, SLC39A9, SLC3A2, SLC41A1, SLC43A1, SLC43A2, SLC44A1, SLC46A3, SLC49A4, SLC4A11, SLC4A1AP,
SLC4A2, SLC4A8, SLC50A1, SLC52A2, SLC5A3, SLC5A6, SLC60A2, SLC61A1, SLC66A1, SLC66A2, SLC68A1, SLC6A1, SLC6A15, SLC6A5, SLC6A6, SLC6A9, SLC71A1, SLC75A1, SLC7A11, SLC7A14, SLC7A2, SLC7A5P2, SLC7A6OS, SLC7A8, SLC8A2,
SLC8A3, SLC9A1, SLC9A6, SLC9A8, SLC9B1, SLC9D1, SLCO4C1, SLCO5A1, SLEAR, SLF1, SLF2, SLFN12, SLFN5, SLFNL1, SLIRP, SLIRP-OT1, SLITRK1, SLITRK5, SLK, SLMAP, SLTM, SLU7, SLX4, SLX4IP, SLX9,
SMAD1, SMAD2, SMAD4, SMAD5, SMAD5-AS1, SMAD7, SMAGP, SMAP1, SMAP2, SMARCA2, SMARCA4, SMARCA5, SMARCAD1, SMARCAL1, SMARCC1, SMARCC2, SMARCD2, SMARCE1, SMC1B, SMC2, SMC3, SMC4, SMC5, SMC6, SMCHD1,
SMCO4, SMCR8, SMDT1, SMG5, SMG6, SMG7, SMG7-AS1, SMG8, SMG9, SMIM13, SMIM14, SMIM15, SMIM26, SMIM29, SMIM3, SMIM45, SMIM5, SMIM7, SMIM8, SMNDC1, SMO, SMPD1, SMPD2, SMPD3, SMPD4,
SMPDL3A, SMPDL3B, SMYD4, SMYD5, SNAI1, SNAI3, SNAP25, SNAP29, SNAP47, SNAP91, SNAPC1, SNAPC2, SNAPC3, SNAPC4, SNAPC5, SNAPIN, SNCA, SNCAIP, SNCB, SND1, SNF8, SNHG1, SNHG10, SNHG11, SNHG12,
SNHG20, SNHG29, SNHG3, SNHG32, SNHG4, SNHG5, SNHG6, SNHG7, SNHG8, SNHG9, SNIP1, SNORA10, SNORA14B, SNORA16A, SNORA17A, SNORA17B, SNORA21, SNORA24, SNORA25, SNORA26, SNORA32, SNORA44, SNORA48, SNORA50C, SNORA57,
SNORA6, SNORA61, SNORA64, SNORA67, SNORA70, SNORA71D, SNORA71E, SNORA78, SNORA7A, SNORA84, SNORD101, SNORD104, SNORD105, SNORD110, SNORD12, SNORD12B, SNORD12C, SNORD15A, SNORD16, SNORD18A, SNORD1C, SNORD2, SNORD22, SNORD24, SNORD25,
SNORD26, SNORD27, SNORD28, SNORD29, SNORD30, SNORD31, SNORD35A, SNORD35B, SNORD36B, SNORD38A, SNORD42B, SNORD43, SNORD45A, SNORD45C, SNORD46, SNORD48, SNORD49A, SNORD49B, SNORD50A, SNORD50B, SNORD54, SNORD55, SNORD58A, SNORD58B, SNORD59A,
SNORD59B, SNORD60, SNORD68, SNORD74, SNORD75, SNORD76, SNORD77, SNORD95, SNORD96A, SNPH, SNRK, SNRNP200, SNRNP25, SNRNP27, SNRNP40, SNRNP70, SNRPA, SNRPA1, SNRPB2, SNRPC, SNRPD1, SNRPD2, SNRPD3, SNRPE, SNRPF,
SNTA1, SNTB2, SNTG1, SNU13, SNUPN, SNURF, SNW1, SNX1, SNX11, SNX13, SNX14, SNX16, SNX17, SNX19, SNX2, SNX21, SNX24, SNX25, SNX27, SNX29, SNX3, SNX30, SNX32, SNX33, SNX4,
SNX5, SOAT1, SOBP, SOCS1, SOCS2, SOCS3, SOCS4, SOCS7, SON, SORBS1, SORL1, SOS1, SOS2, SOWAHC, SOX11, SOX12, SOX13, SOX15, SOX2, SOX21, SOX4, SOX5, SOX9, SP2, SP3,
SP4, SP8, SPA17, SPACA9, SPAG1, SPAG16, SPAG17, SPAG5, SPAG5-AS1, SPAG7, SPAG8, SPAG9, SPAST, SPATA13, SPATA17, SPATA18, SPATA2, SPATA24, SPATA2L, SPATA32, SPATA33, SPATA4, SPATA6, SPATA7, SPATC1L,
SPATS2, SPATS2L, SPC24, SPC25, SPCS1, SPCS2, SPCS3, SPECC1, SPECC1L, SPEF1, SPEF2, SPEN, SPEN-AS1, SPG11, SPG21, SPG7, SPHK1, SPHK2, SPICE1, SPIN2B, SPINDOC, SPINT1, SPINT2, SPIRE2, SPMIP4,
SPNS1, SPNS2, SPOCK3, SPON1, SPOP, SPOUT1, SPPL2A, SPPL2B, SPPL3, SPR, SPRED1, SPRED2, SPRED3, SPRING1, SPRTN, SPRY1, SPRY2, SPRY3, SPRY4, SPRYD4, SPRYD7, SPSB1, SPSB2, SPSB3, SPSB4,
SPTAN1, SPTBN2, SPTLC2, SPTY2D1, SQLE, SQOR, SQSTM1, SRA1, SRBD1, SRCAP, SRD5A1, SREBF1, SREBF2, SREK1, SREK1IP1, SRF, SRFBP1, SRGAP1, SRM, SRP14, SRP19, SRP54, SRP68, SRP72, SRP9,
SRPK1, SRPK2, SRPRA, SRR, SRRD, SRRM1, SRRM2, SRRM3, SRRM4, SRRT, SRSF1, SRSF10, SRSF11, SRSF2, SRSF4, SRSF7, SRSF9, SS18, SS18L1, SS18L2, SSB, SSBP1, SSBP2, SSBP3, SSH2,
SSH3, SSNA1, SSPOP, SSR1, SSR2, SSR3, SSR4, SSRP1, SST, SSTR2, SSX2IP, ST13, ST3GAL2, ST3GAL3, ST6GAL1, ST7, ST7-AS1, ST7-OT4, ST7L, ST8SIA1, ST8SIA2, ST8SIA3, ST8SIA5, STAG1, STAG3,
STAG3L2, STAG3L4, STAM, STAM2, STAMBP, STAP2, STARD10, STARD3, STARD7, STAT1, STAT2, STAT3, STAT4, STAT5B, STAU1, STBD1, STC1, STC2, STEAP2, STIL, STIM1, STIM2, STIMATE, STIMATE-MUSTN1, STIP1,
STK10, STK11IP, STK16, STK17A, STK17B, STK33, STK35, STK36, STK38L, STK39, STK4, STK40, STKLD1, STMN3, STMP1, STN1, STOML1, STOML2, STOX2, STPG1, STRA13, STRADA, STRADB, STRAP, STRIP1,
STRIP2, STRN, STRN3, STRN4, STT3A, STT3B, STUB1, STX10, STX11, STX12, STX16, STX16-NPEPL1, STX18, STX2, STX3, STX4, STX5, STX6, STX7, STX8, STXBP1, STXBP3, STXBP4, STXBP5, STXBP5L,
STYX, STYXL1, SUB1, SUCLG1, SUCO, SUDS3, SUFU, SUGCT, SUGP1, SUGP2, SUGT1, SULF1, SUMF1, SUMF2, SUMO1, SUMO2, SUMO3, SUN2, SUOX, SUPT16H, SUPT4H1, SUPT5H, SUPT6H, SUPT7L, SUPV3L1,
SURF1, SURF2, SURF4, SURF6, SUSD4, SUSD6, SUV39H1, SUV39H2, SUZ12P1, SVEP1, SVIP, SVOP, SWAP70, SWI5, SWT1, SYCE3, SYDE2, SYF2, SYK, SYMPK, SYN3, SYNCRIP, SYNDIG1, SYNDIG1L, SYNE2,
SYNE4, SYNGR2, SYNGR3, SYNGR4, SYNJ1, SYNJ2BP, SYNJ2BP-COX16, SYNRG, SYP, SYPL1, SYPL2, SYS1, SYS1-DBNDD2, SYT13, SYT14, SYT15, SYT4, SYT5, SYT6, SYT7, SYTL2, SYVN1, SZRD1, SZT2, TAB1,
TAB2, TAC1, TACC3, TACO1, TACR1, TADA1, TADA2B, TADA3, TAF10, TAF11, TAF12, TAF13, TAF1A, TAF1B, TAF1C, TAF1D, TAF2, TAF3, TAF4B, TAF5, TAF5L, TAF6, TAF6L, TAF8, TAF9,
TAFA4, TAGLN2, TAGLN3, TALDO1, TANGO6, TAOK1, TAOK2, TAOK3, TAPT1, TARBP2, TARDBP, TARS1, TARS3, TAS1R1, TASOR2, TASP1, TATDN1, TATDN2, TATDN3, TAX1BP1, TAX1BP3, TBC1D10A, TBC1D10B, TBC1D12, TBC1D13,
TBC1D14, TBC1D15, TBC1D16, TBC1D17, TBC1D19, TBC1D2, TBC1D20, TBC1D22A, TBC1D22B, TBC1D23, TBC1D24, TBC1D25, TBC1D30, TBC1D31, TBC1D32, TBC1D4, TBC1D8, TBCA, TBCB, TBCC, TBCCD1, TBCD, TBCE, TBCEL, TBK1,
TBKBP1, TBL1X, TBL1Y, TBL3, TBP, TBPL1, TBX6, TBXAS1, TCAF1, TCEA1, TCEA2, TCEAL1, TCEANC2, TCERG1, TCERG1L, TCF12, TCF25, TCF3, TCF7L1, TCF7L2, TCN2, TCOF1, TCP1, TCP11L1, TCP11L2,
TCTA, TCTN1, TCTN3, TDG, TDP1, TDP2, TDRKH, TDRP, TEAD2, TEAD3, TEAD4, TEC, TECPR1, TECPR2, TECR, TEDC1, TEDC2, TEFM, TEKT1, TEKT2, TEN1, TEN1-CDK3, TENT2, TENT4A, TENT4B,
TENT5A, TENT5B, TENT5C, TEPSIN, TERF1, TERF2IP, TES, TESK1, TESK2, TET1, TEX10, TEX2, TEX261, TEX264, TEX9, TFAM, TFAP2C, TFAP4, TFB1M, TFB2M, TFDP1, TFDP2, TFEB, TFIP11, TFPT,
TFRC, TGFA, TGFB1, TGFB2, TGFB3, TGFBR1, TGIF2, TGIF2-RAB5IF, TGOLN2, TGS1, THADA, THAP1, THAP10, THAP11, THAP12, THAP2, THAP3, THAP4, THAP5, THAP6, THAP7, THAP7-AS1, THAP8, THAP9, THBS3,
THEM4, THG1L, THNSL1, THOC1, THOC5, THOC6, THOP1, THRA, THRAP3, THSD1, THSD1P1, THSD7A, THUMPD1, THUMPD3, THY1, THYN1, TIAL1, TIAM1, TICRR, TIGAR, TIGD1, TIGD3, TIGD4, TIGD5, TIGD6,
TIGD7, TIMCC, TIMELESS, TIMM10, TIMM10B, TIMM13, TIMM17A, TIMM17B, TIMM21, TIMM22, TIMM29, TIMM44, TIMM50, TIMM8B, TIMM9, TIMMDC1, TIMP4, TINF2, TIPARP, TIPARP-AS1, TIPIN, TIPRL, TJP1, TJP2, TKFC,
TKT, TLCD1, TLCD2, TLCD3B, TLCD4-RWDD3, TLE1, TLE3, TLE4, TLE6, TLK2, TLN1, TLNRD1, TM2D1, TM2D2, TM2D3, TM7SF2, TM7SF3, TM9SF1, TM9SF2, TM9SF3, TM9SF4, TMA16, TMA7, TMCC1, TMCC2,
TMCO1, TMED10, TMED2, TMED3, TMED5, TMED8, TMED9, TMEFF1, TMEM101, TMEM102, TMEM106C, TMEM107, TMEM109, TMEM11, TMEM115, TMEM116, TMEM117, TMEM120A, TMEM120B, TMEM121, TMEM121B, TMEM125, TMEM126A, TMEM126B, TMEM127,
TMEM128, TMEM129, TMEM131, TMEM131L, TMEM132A, TMEM132D, TMEM134, TMEM135, TMEM138, TMEM141, TMEM143, TMEM145, TMEM147, TMEM14C, TMEM150A, TMEM151B, TMEM161B, TMEM167A, TMEM167B, TMEM168, TMEM170A, TMEM170B, TMEM175, TMEM178A, TMEM179,
TMEM179B, TMEM18, TMEM181, TMEM183A, TMEM183BP, TMEM184B, TMEM184C, TMEM185A, TMEM186, TMEM187, TMEM192, TMEM196, TMEM198, TMEM198B, TMEM200B, TMEM203, TMEM205, TMEM208, TMEM209, TMEM214, TMEM216, TMEM217, TMEM222, TMEM223, TMEM229A,
TMEM229B, TMEM230, TMEM231, TMEM232, TMEM234, TMEM235, TMEM237, TMEM238, TMEM242, TMEM243, TMEM245, TMEM25, TMEM250, TMEM253, TMEM256, TMEM256-PLSCR3, TMEM258, TMEM259, TMEM260, TMEM263, TMEM266, TMEM267, TMEM33, TMEM35B, TMEM38A,
TMEM38B, TMEM39A, TMEM39B, TMEM41A, TMEM41B, TMEM43, TMEM44, TMEM50A, TMEM50B, TMEM51, TMEM51-AS1, TMEM52, TMEM59, TMEM60, TMEM63B, TMEM63C, TMEM64, TMEM65, TMEM67, TMEM68, TMEM69, TMEM70, TMEM79, TMEM86A, TMEM87A,
TMEM87B, TMEM94, TMEM95, TMEM97, TMEM9B, TMF1, TMOD2, TMOD3, TMPO, TMSB10, TMT1B, TMTC1, TMTC2, TMTC3, TMUB1, TMUB2, TMX1, TMX2, TMX2-CTNND1, TMX3, TMX4, TNFAIP1, TNFAIP3, TNFRSF10A, TNFRSF10A-DT,
TNFRSF10B, TNFRSF10D, TNFRSF12A, TNFRSF13C, TNFRSF1A, TNFRSF21, TNIK, TNIP2, TNKS, TNKS2, TNNT1, TNPO1, TNPO2, TNPO3, TNR, TNRC18, TNRC6A, TNRC6B, TNS2, TOB1, TOB2, TOE1, TOGARAM1, TOLLIP, TOM1,
TOM1L2, TOMM20, TOMM20L, TOMM22, TOMM34, TOMM40, TOMM40L, TOMM5, TOMM6, TOMM7, TOMM70, TONSL, TOP1MT, TOP2A, TOP2B, TOP3A, TOP3B, TOP6BL, TOPBP1, TOPORS, TOR1A, TOR1AIP1, TOR1AIP2, TOR1B, TOR2A,
TOR3A, TOR4A, TOX, TOX4, TP53, TP53BP1, TP53I3, TP53INP1, TP53INP2, TP53RK, TPBG, TPCN1, TPD52L2, TPGS1, TPGS2, TPH2, TPI1, TPI1P2, TPM1, TPM2, TPMT, TPP1, TPP2, TPPP3, TPR,
TPRA1, TPRG1L, TPRKB, TPRN, TPST1, TPT1, TPX2, TRA2A, TRA2B, TRABD2A, TRAF3, TRAF3IP2, TRAF3IP2-AS1, TRAF4, TRAF6, TRAF7, TRAFD1, TRAIP, TRAK2, TRAM1, TRAP1, TRAPPC1, TRAPPC10, TRAPPC11, TRAPPC12,
TRAPPC13, TRAPPC14, TRAPPC2, TRAPPC2B, TRAPPC2L, TRAPPC3, TRAPPC4, TRAPPC5, TRAPPC6A, TRAPPC6B, TRAPPC8, TRAPPC9, TRDMT1, TRERF1, TRHDE, TRIAP1, TRIB1, TRIB2, TRIM11, TRIM13, TRIM2, TRIM23, TRIM24, TRIM25, TRIM28,
TRIM3, TRIM33, TRIM35, TRIM37, TRIM41, TRIM46, TRIM47, TRIM52, TRIM56, TRIM67, TRIM71, TRIM72, TRIM8, TRIM9, TRIOBP, TRIP10, TRIP11, TRIP12, TRIP13, TRIP4, TRIP6, TRIQK, TRIR, TRIT1, TRMO,
TRMT1, TRMT10A, TRMT10C, TRMT11, TRMT112, TRMT13, TRMT1L, TRMT2A, TRMT44, TRMT5, TRMT6, TRMT61A, TRMT61B, TRMU, TRNAU1AP, TRNP1, TRNT1, TRPC1, TRPC4, TRPC4AP, TRPM3, TRPM6, TRPM7, TRPT1, TRUB2,
TSACC, TSC1, TSC2, TSC22D1, TSC22D2, TSC22D4, TSEN2, TSEN34, TSEN54, TSFM, TSG101, TSHZ2, TSHZ3, TSKU, TSLIG1, TSLIG2, TSLIG3A, TSLIG3B, TSLIG3C, TSN, TSNARE1, TSNAXIP1, TSPAN12, TSPAN15, TSPAN17,
TSPAN19, TSPAN31, TSPAN4, TSPYL4, TSR1, TSR3, TSSC4, TSSK6, TST, TSTD1, TSTD2, TTBK2, TTC1, TTC13, TTC14, TTC16, TTC17, TTC19, TTC21A, TTC23, TTC23L, TTC27, TTC28-AS1, TTC29, TTC31,
TTC32, TTC4, TTC41P, TTC5, TTC7A, TTC8, TTC9, TTC9B, TTC9C, TTF1, TTF2, TTI1, TTI2, TTK, TTLL1, TTLL11, TTLL12, TTLL13, TTLL4, TTLL5, TTLL9, TTPAL, TTYH2, TTYH3, TUBA1A,
TUBA1B, TUBA1C, TUBA4A, TUBA4B, TUBB2A, TUBB2B, TUBB3, TUBD1, TUBE1, TUBG1, TUBGCP2, TUBGCP3, TUBGCP4, TUBGCP6, TUFM, TUFT1, TUG1, TULP2, TULP3, TUSC2, TUSC3, TUT1, TUT4, TUT7, TVP23B,
TVP23C, TVP23C-CDRT4, TWF1, TWF2, TWIST1, TWNK, TXLNA, TXLNG, TXN, TXN2, TXNDC11, TXNDC12, TXNDC16, TXNDC17, TXNDC5, TXNDC9, TXNL1, TXNL4A, TXNL4B, TXNRD1, TYK2, TYMS, TYMSOS, TYRO3, TYW1,
TYW1B, TYW5, U2AF1, U2AF1L4, U2AF2, U2SURP, UACA, UBA2, UBA52, UBA6, UBAC1, UBALD1, UBALD2, UBAP1, UBAP2L, UBB, UBC, UBE2B, UBE2C, UBE2D1, UBE2D2, UBE2D4, UBE2E1, UBE2E2, UBE2F,
UBE2F-SCLY, UBE2G1, UBE2G2, UBE2H, UBE2I, UBE2J1, UBE2J2, UBE2K, UBE2L6, UBE2M, UBE2N, UBE2O, UBE2Q1, UBE2Q2P1, UBE2R2, UBE2T, UBE2W, UBE2Z, UBE3A, UBE3B, UBE3C, UBE3D, UBE4A, UBE4B, UBFD1,
UBIAD1, UBL3, UBL5, UBL7, UBLCP1, UBN1, UBN2, UBOX5, UBP1, UBQLN1, UBQLN4, UBR1, UBR2, UBR3, UBR4, UBR5, UBR7, UBTD1, UBTD2, UBTF, UBXN1, UBXN10, UBXN2A, UBXN2B, UBXN4,
UBXN6, UBXN7, UBXN8, UCHL1, UCHL3, UCHL5, UCK2, UCKL1, UCN, UEVLD, UFC1, UFD1, UFL1, UFM1, UFSP1, UFSP2, UGCG, UGDH, UGGT1, UGP2, UGT8, UHRF1, UHRF2, ULBP1, ULK1,
ULK3, ULK4, UMPS, UNC119B, UNC13A, UNC13B, UNC50, UNC5B, UNC5C, UNC79, UNC80, UNG, UPF2, UPF3A, UPK1B, UPP1, UQCC1, UQCC3, UQCC5, UQCC6, UQCR11, UQCRB, UQCRC1, UQCRC2, UQCRH,
UQCRQ, URB1, URB1-DT, URB2, URGCP, URM1, UROD, UROS, USB1, USE1, USF1, USF2, USF3, USO1, USP1, USP12, USP14, USP15, USP16, USP19, USP2, USP20, USP28, USP3, USP30,
USP31, USP32, USP33, USP34, USP35, USP36, USP37, USP38, USP39, USP4, USP42, USP43, USP44, USP46, USP47, USP48, USP49, USP5, USP53, USP6NL, USP7, USP8, USP9X, USPL1, UST,
UTP14A, UTP15, UTP18, UTP20, UTP23, UTP25, UTP3, UTP4, UTP6, UTS2B, UTY, UVRAG, UVSSA, UXS1, UXT, VAC14, VAMP1, VAMP2, VAMP3, VAMP4, VANGL2, VAPA, VASH2, VASP, VAT1,
VAV2, VAV3, VCAN, VCF1, VCL, VCP, VCPIP1, VCPKMT, VDAC2, VDAC3, VDR, VEGFA, VEGFB, VEZF1, VEZT, VGF, VGLL3, VGLL4, VIM, VIP, VIPAS39, VIPR2, VIRMA, VKORC1, VKORC1L1,
VLDLR, VMA12, VMA22, VMAC, VMP1, VPS11, VPS13A, VPS13B, VPS13C, VPS13D, VPS16, VPS18, VPS25, VPS26A, VPS26B, VPS26C, VPS28, VPS29, VPS33A, VPS33B, VPS35, VPS35L, VPS36, VPS37A, VPS37C,
VPS37D, VPS39, VPS41, VPS45, VPS4A, VPS4B, VPS50, VPS53, VPS54, VPS72, VPS8, VPS9D1, VRK1, VRK3, VRTN, VSIG10, VSNL1, VSTM2A, VSTM2L, VSX1, VTA1, VTI1A, VTI1B, VTRNA1-1, VWA3B,
VWA5A, VWC2L, VWDE, WAPL, WARS1, WARS2, WASF1, WASF2, WASH2P, WASHC2A, WASHC2C, WASHC3, WASHC4, WASHC5, WASL, WBP1, WBP11, WBP1L, WBP2, WBP4, WDCP, WDFY1, WDFY2, WDFY3, WDFY3-AS2,
WDHD1, WDPCP, WDR1, WDR11, WDR12, WDR13, WDR17, WDR18, WDR19, WDR20, WDR24, WDR25, WDR26, WDR27, WDR3, WDR31, WDR33, WDR35, WDR36, WDR37, WDR4, WDR41, WDR43, WDR47, WDR48,
WDR5, WDR53, WDR54, WDR55, WDR5B, WDR6, WDR62, WDR7, WDR70, WDR73, WDR74, WDR75, WDR77, WDR81, WDR82, WDR83, WDR83OS, WDR86, WDR87, WDR90, WDR91, WDR93, WDR97, WDSUB1, WDTC1,
WEE1, WFDC2, WFDC3, WFS1, WHAMM, WHRN, WIPI1, WNK1, WNT2B, WNT5A, WRAP53, WRAP73, WRN, WRNIP1, WSB1, WSB2, WTAP, WTIP, WWC1, WWC2, WWC2-AS2, WWC3, WWOX, WWP2, WWTR1-AS1,
XAB2, XBP1, XKR4, XKR7, XKR8, XKR9, XPA, XPNPEP3, XPO1, XPO4, XPO5, XPO6, XPO7, XPR1, XRCC1, XRCC2, XRCC3, XRCC4, XRCC6, XRN1, XRN2, XRRA1, XTBD1, XXYLT1, YAE1,
YAP1, YARS1, YBEY, YBX1, YBX2, YBX3, YDJC, YEATS2, YEATS4, YES1, YIF1A, YIF1B, YIPF1, YIPF2, YIPF3, YIPF4, YIPF5, YJU2, YJU2B, YKT6, YME1L1, YOD1, YPEL2, YPEL3, YPEL4,
YPEL5, YRDC, YTHDC1, YTHDF1, YTHDF2, YTHDF3, YWHAB, YWHAE, YWHAG, YWHAH, YWHAH-AS1, YWHAZ, YY1, YY1AP1, ZBBX, ZBED11, ZBED4, ZBED5, ZBED8L, ZBTB1, ZBTB10, ZBTB11, ZBTB16, ZBTB17, ZBTB18,
ZBTB2, ZBTB24, ZBTB25, ZBTB26, ZBTB3, ZBTB34, ZBTB35, ZBTB37, ZBTB4, ZBTB40, ZBTB41, ZBTB42, ZBTB43, ZBTB44, ZBTB45, ZBTB48, ZBTB49, ZBTB5, ZBTB6, ZBTB7A, ZBTB7B, ZBTB8B, ZC2HC1A, ZC2HC1C, ZC3H10,
ZC3H12A, ZC3H13, ZC3H14, ZC3H15, ZC3H18, ZC3H3, ZC3H6, ZC3H7A, ZC3H7B, ZC3H8, ZC3HAV1, ZC3HC1, ZCCHC14, ZCCHC17, ZCCHC2, ZCCHC24, ZCCHC3, ZCCHC4, ZCCHC7, ZCCHC8, ZCCHC9, ZCRB1, ZCWPW1, ZDHHC13, ZDHHC14,
ZDHHC16, ZDHHC17, ZDHHC20, ZDHHC22, ZDHHC23, ZDHHC24, ZDHHC3, ZDHHC5, ZDHHC6, ZDHHC7, ZDHHC8, ZDHHC9, ZER1, ZFAND2A, ZFAND2B, ZFAND3, ZFAND5, ZFAND6, ZFAS1, ZFAT, ZFC3H1, ZFHX2, ZFHX4, ZFP1, ZFP14,
ZFP28, ZFP36, ZFP36L1, ZFP36L2, ZFP41, ZFP42, ZFP62, ZFP69, ZFP90, ZFP91, ZFP91-CNTF, ZFPL1, ZFPM1, ZFR, ZFTA, ZFTRAF1, ZFYVE1, ZFYVE19, ZFYVE21, ZFYVE26, ZFYVE28, ZFYVE9, ZGPAT, ZGRF1, ZHX1,
ZHX1-C8orf76, ZHX2, ZIC1, ZIC2, ZIC3, ZIC5, ZIK1, ZKSCAN1, ZKSCAN2, ZKSCAN3, ZKSCAN4, ZKSCAN5, ZKSCAN7, ZKSCAN8, ZMAT2, ZMAT3, ZMIZ1, ZMIZ2, ZMPSTE24, ZMYM2, ZMYM3, ZMYM5, ZMYM6, ZMYND10, ZMYND12,
ZMYND19, ZMYND8, ZNF10, ZNF100, ZNF101, ZNF106, ZNF114, ZNF132, ZNF133, ZNF134, ZNF136, ZNF138, ZNF14, ZNF141, ZNF142, ZNF143, ZNF146, ZNF148, ZNF154, ZNF155, ZNF160, ZNF165, ZNF17, ZNF174, ZNF175,
ZNF18, ZNF180, ZNF184, ZNF195, ZNF197, ZNF2, ZNF200, ZNF202, ZNF204P, ZNF205, ZNF207, ZNF211, ZNF213, ZNF214, ZNF215, ZNF219, ZNF223, ZNF224, ZNF225, ZNF227, ZNF229, ZNF23, ZNF230, ZNF234, ZNF24,
ZNF250, ZNF251, ZNF252P, ZNF252P-AS1, ZNF26, ZNF260, ZNF263, ZNF264, ZNF266, ZNF267, ZNF271P, ZNF274, ZNF276, ZNF277, ZNF280B, ZNF280C, ZNF281, ZNF282, ZNF283, ZNF284, ZNF292, ZNF296, ZNF3, ZNF30, ZNF302,
ZNF304, ZNF317, ZNF318, ZNF319, ZNF321P, ZNF322, ZNF324, ZNF324B, ZNF326, ZNF331, ZNF333, ZNF335, ZNF34, ZNF343, ZNF345, ZNF35, ZNF350, ZNF354A, ZNF354B, ZNF358, ZNF367, ZNF37BP, ZNF384, ZNF385A, ZNF385B,
ZNF385D, ZNF391, ZNF394, ZNF395, ZNF396, ZNF397, ZNF398, ZNF408, ZNF410, ZNF414, ZNF416, ZNF417, ZNF418, ZNF425, ZNF429, ZNF430, ZNF431, ZNF432, ZNF433, ZNF436, ZNF436-AS1, ZNF444, ZNF446, ZNF449, ZNF45,
ZNF451, ZNF460, ZNF461, ZNF462, ZNF467, ZNF470, ZNF471, ZNF473, ZNF473CR, ZNF480, ZNF486, ZNF487, ZNF488, ZNF490, ZNF491, ZNF496, ZNF497, ZNF500, ZNF501, ZNF503, ZNF503-AS1, ZNF503-AS2, ZNF506, ZNF507, ZNF510,
ZNF511, ZNF512B, ZNF513, ZNF517, ZNF521, ZNF524, ZNF525, ZNF526, ZNF527, ZNF528, ZNF530, ZNF532, ZNF543, ZNF544, ZNF547, ZNF548, ZNF549, ZNF551, ZNF552, ZNF557, ZNF561, ZNF564, ZNF565, ZNF566, ZNF568,
ZNF569, ZNF57, ZNF570, ZNF571, ZNF574, ZNF576, ZNF577, ZNF579, ZNF581, ZNF584, ZNF586, ZNF587, ZNF589, ZNF592, ZNF593, ZNF594, ZNF598, ZNF599, ZNF600, ZNF606, ZNF610, ZNF611, ZNF613, ZNF614, ZNF616,
ZNF620, ZNF621, ZNF622, ZNF623, ZNF625, ZNF625-ZNF20, ZNF626, ZNF628, ZNF629, ZNF639, ZNF641, ZNF644, ZNF646, ZNF649, ZNF652, ZNF655, ZNF664, ZNF664-FAM101A, ZNF665, ZNF667, ZNF668, ZNF669, ZNF670, ZNF670-ZNF695, ZNF671, ZNF675,
ZNF677, ZNF678, ZNF682, ZNF684, ZNF687, ZNF688, ZNF69, ZNF692, ZNF695, ZNF696, ZNF697, ZNF700, ZNF701, ZNF703, ZNF706, ZNF707, ZNF708, ZNF710, ZNF714, ZNF721, ZNF724, ZNF737, ZNF740, ZNF747, ZNF749,
ZNF75A, ZNF76, ZNF761, ZNF764, ZNF765, ZNF766, ZNF767P, ZNF768, ZNF77, ZNF770, ZNF771, ZNF772, ZNF773, ZNF774, ZNF778, ZNF780A, ZNF780B, ZNF782, ZNF783, ZNF785, ZNF787, ZNF788P, ZNF789, ZNF79, ZNF790,
ZNF791, ZNF793, ZNF799, ZNF8, ZNF800, ZNF804B, ZNF805, ZNF808, ZNF813, ZNF814, ZNF815P, ZNF816, ZNF816-ZNF321P, ZNF821, ZNF826P, ZNF827, ZNF829, ZNF837, ZNF839, ZNF84, ZNF841, ZNF844, ZNF845, ZNF846, ZNF85,
ZNF850, ZNF853, ZNF860, ZNF880, ZNF90, ZNF91, ZNF92, ZNFX1, ZNHIT1, ZNHIT2, ZNHIT3, ZNHIT6, ZNRD2, ZNRF1, ZNRF2, ZNRF2P1, ZNRF2P2, ZNRF3, ZPR1, ZRANB2, ZSCAN1, ZSCAN12, ZSCAN16, ZSCAN2, ZSCAN21,
ZSCAN22, ZSCAN23, ZSCAN25, ZSCAN26, ZSCAN29, ZSCAN30, ZSCAN31, ZSCAN32, ZSCAN9, ZSWIM2, ZSWIM3, ZSWIM4, ZSWIM5, ZSWIM6, ZSWIM7, ZSWIM8, ZUP1, ZW10, ZWILCH, ZXDC, ZYG11B, ZYX, ZZEF1, ZZZ3

Gene set: SIN3A_H1-hESC_hg19_1
